short-term memory (GO:0007614)
Caenorhabditis elegans, WormEnrichr library GO Biological Process AutoRIF Predicted zscore

Set type: genes predicted for the term from their co-expression with genes already linked to it

Genes (200):
dre-1, unc-13, ketn-1, scd-1, F32B5.7, unc-44, unc-10, dapk-1, twk-39, tln-1, hir-1, tax-6, gldi-9, pgp-10, sup-37, nrx-1, slo-1, cla-1, rig-3, pat-12, pan-1, gfrl-1, vab-19, ifp-1, egl-10,
ifb-1, myrf-1, unc-9, mbl-1, jph-1, frm-3, unc-103, nhr-119, gck-4, dig-1, dgk-1, mrp-1, F13D2.1, T28C6.7, rbc-1, srap-1, max-1, mgl-2, gon-1, ace-2, unc-2, gbb-1, madd-2, unc-83, spc-1,
klp-4, sem-4, gei-1, vab-10, dlk-1, zfp-1, egl-19, fig-1, plx-2, pat-2, pde-6, B0198.3, dnbp-1, itx-1, unc-64, zfh-2, inx-1, rpy-1, che-3, eps-8, unc-16, frm-5.1, fln-2, ncx-2, K05F1.6,
egl-2, klp-3, ZC190.4, sma-9, deb-1, camt-1, T21B6.3, unc-68, tub-2, ptp-1, klc-2, tag-278, T04B8.5, sorb-1, eef-1A.2, lin-59, mpz-1, Y75B8A.6, nlg-1, dyc-1, pry-1, olrn-1, egl-44, pitp-1, unc-89,
lev-10, mig-6, unc-82, T23F2.2, hda-4, K09F5.6, F07A11.4, cst-2, fdgt-1, ncr-1, lin-17, myo-3, bam-2, him-4, jac-1, F43B10.1, myrf-2, K02F3.2, nkb-1, blmp-1, shn-1, egl-15, lrk-1, lin-2, wdr-62,
acy-3, F21C10.7, eat-6, H11E01.3, nep-2, cdh-1, unc-33, rhgf-1, mig-39, dep-1, dys-1, nhr-41, ifo-1, unc-36, unc-70, K09A9.6, kcc-2, F28C1.3, unc-52, aex-3, clc-8, mca-3, apa-2, Y64G10A.7, kin-29,
emb-9, F10G8.8, rig-6, ceh-18, lin-14, zoo-1, unc-73, hif-1, grh-1, bug-1, frm-7, atgp-1, nhl-1, mrp-2, wdfy-3, fasn-1, dip-2, inx-5, ptp-3, plx-1, hlb-1, cpna-1, mig-38, kin-2, par-1,
nlr-1, rpm-1, unc-79, tmem-24, ptrn-1, let-805, bar-1, unc-104, syg-1, R03H10.2, lfi-1, cfi-1, unc-53, plc-1, C34F6.10, T28D6.4, hum-6, F14B8.5, tpa-1, fut-8, rig-1, tmc-1, epg-5, egl-8, pes-7
